Gene set: decapentaplegic signaling pathway (GO:0008101)
Species: Drosophila melanogaster
Database: FlyEnrichr library GO Biological Process GeneRIF
Set type: genes linked to the term through PubMed papers that mention both

Genes (19):
bnl, bsk, Dad, dally, dlp, dpp, Egfr, Mad, magu, Mmp1, Nek2, Rab5, scaf, scrib, Snap24, tkv, Ubx, wg, yki
